GO term: lumenal side of endoplasmic reticulum membrane
Species: Candidozyma auris
Database: Gene Ontology annotations
Description: The leaflet of the endoplasmic reticulum membrane that faces the lumen, including any protein embedded in, attached to, or peripherally associated with it.
Identifier: GO:0098553
Parent terms: is a lumenal side of membrane; part of endoplasmic reticulum membrane
Aspect: cellular component
Evidence codes: IEA electronic annotation

Genes annotated directly (1):
- B9J08_003347: located in, IEA
